Organism: Gallus gallus
Source: Gene Ontology annotations
Aspect: molecular function
Evidence codes: IEA electronic annotation

Genes annotated directly (2):
- IGHMBP2 (immunoglobulin mu binding protein 2): enables, IEA
- UPF1: enables, IEA

GO term: double-stranded DNA helicase activity
Catalysis of the reaction: ATP + H2O = ADP + phosphate, in the presence of double-stranded DNA; drives the unwinding of a DNA helix.
Identifier: GO:0036121
Synonyms: double-stranded DNA-dependent ATP-dependent DNA helicase activity; double-stranded DNA-dependent ATPase activity; dsDNA-dependent ATP-dependent DNA helicase activity; dsDNA-dependent ATPase activity
Parent terms: is a DNA helicase activity
